Kinase: LIMK1 (LIM domain kinase 1)
Organism: Homo sapiens
Source: KEA3, mentha library
Content: binding partners from mentha

Interacting proteins (47):
LIMK2, PRKACA, SSH3, HUNK, BLMH, POLR2D, LATS1, SSH1, KIF23, TADA3, BRAF, OSBPL5, PAK1, RAD54L, ARRB2, FYN, RTEL1, PAK4, RRAS, DDIT4L, CDKN1C, CFL1, NRG1, MAPKAPK2, SH3PXD2B,
MIIP, SARNP, ARRB1, ITGA1, HSP90AA1, HSPA4, PAK2, ELAVL1, MAPK14, H1-1, UXT, LAMTOR1, BMPR2, HSP90AB1, PRKN, MBP, YWHAZ, APP, LIMK1, BAD, ERBIN, SRPK1
